negative regulation of long-term synaptic potentiation
Xenopus laevis, Gene Ontology annotations

Any process that stops, prevents or reduces the frequency, rate or extent of long-term synaptic potentiation.

Identifier: GO:1900272
Synonyms: down regulation of long-term synaptic potentiation; down-regulation of long-term synaptic potentiation; downregulation of long-term synaptic potentiation
Parent terms: is a negative regulation of biological process; is a regulation of long-term synaptic potentiation
Regulates: negatively regulates long-term synaptic potentiation
Aspect: biological process
Evidence codes: ISS sequence or structural similarity

Genes annotated directly (3):
- c1h22orf39.L (chromosome 1 C22orf39 homolog L homeolog): acts upstream of or within, ISS
- fxr1.L (FMR1 autosomal homolog 1 L homeolog): acts upstream of or within, ISS
- fxr1.S (FMR1 autosomal homolog 1 S homeolog): acts upstream of or within, ISS
